combined oxidative phosphorylation deficiency 9
Danio rerio, Alliance of Genome Resources disease annotations

A combined oxidative phosphorylation deficiency that has material basis in homozygous or compound heterozygous mutation in the MRPL3 gene on chromosome 3q22.1.

Identifier: DOID:0111472
Synonyms: COMBINED OXIDATIVE PHOSPHORYLATION DEFECT TYPE 9; COXPD9; MRPL3-RELATED CONDITION
Parent terms: is a autosomal recessive disease; is a combined oxidative phosphorylation deficiency
Evidence codes: IEA electronic annotation

Associated genes (1):
- mrpl3 (mitochondrial ribosomal protein L3): implicated via orthology, IEA based on MRPL3 (Hsa)
